negative regulation of T cell receptor signaling pathway
Canis lupus familiaris, Gene Ontology annotations

Any process that stops, prevents, or reduces the frequency, rate or extent of signaling pathways initiated by the cross-linking of an antigen receptor on a T cell.

Identifier: GO:0050860
Synonyms: down regulation of T cell receptor signaling pathway; down-regulation of T cell receptor signaling pathway; downregulation of T cell receptor signaling pathway; negative regulation of T cell receptor signalling pathway; negative regulation of T lymphocyte receptor signaling pathway; negative regulation of T lymphocyte receptor signalling pathway
Parent terms: is a regulation of T cell receptor signaling pathway; is a negative regulation of antigen receptor-mediated signaling pathway
Regulates: negatively regulates T cell receptor signaling pathway
Aspect: biological process
Evidence codes: IBA biological aspect of ancestor; IEA electronic annotation

Genes annotated directly (4):
- DUSP3 (dual specificity phosphatase 3): involved in, IBA; IEA
- PDCD1LG2 (programmed cell death 1 ligand 2): involved in, IBA
- PVRIG (PVR related immunoglobulin domain containing): involved in, IEA; IBA
- UBASH3A (ubiquitin associated and SH3 domain containing A): involved in, IBA; IEA

Genes annotated directly: involved in, IEA (14):
- EZR (ezrin)
- CBL (Cbl proto-oncogene)
- PHPT1 (phosphohistidine phosphatase 1)
- SH2D1A (SH2 domain containing 1A)
- SLA2 (Src like adaptor 2)
- NCK1 (NCK adaptor protein 1)
- PRNP (prion protein)
- FGL1 (fibrinogen like 1)
- PTPRJ (protein tyrosine phosphatase receptor type J)
- CSK (C-terminal Src kinase)
- GBP1 (guanylate binding protein 1)
- LAG3 (lymphocyte activating 3)
- DUSP22 (dual specificity phosphatase 22)
- THY1 (Thy-1 cell surface antigen)
